Transcription factor: PCGF6 (polycomb group ring finger 6)
Species: Homo sapiens
Database: ChEA3 tissue library, endocrine glands
Content: genes co-expressed with the factor in samples of this tissue

Co-expressed genes (300):
MRGBP, ESPL1, RAN, GGH, IKBIP, PSMD11, NUDT5, TWNK, MYPOP, TOR1A, CEP15, RUMY3, GTF3A, ATIC, TK1, PRKAB2, RPL13AP20, FANCI, YWHAQ, AC007318.5, LDHB, UBL4A, UCHL5, MTFR1, ARHGAP11A,
MED10, SLC25A30, TFG, XXYLT1, AP000344.4, ZMYND19, PTDSS1, ERCC3, BRCA2, PSMA5, VIPAS39, BTF3P2, AC000089.3, RP11-174O3.1, ACP1, ZC3H15, SLC25A22, SMIM30, ADISSP, ABCC2, PAICS, CENPP, SMS, CNTNAP3, NUDCD1,
AC073264.10, PSMD14, TIPRL, GLRX3, RPF1, PLEKHA6, SLC25A1, DNAAF5, MRPL11, RPS10P2, MRPL1, RP11-234B24.6, PAXIP1, TFDP1, SLC25A10, PFDN2, ACOT8, ELP5, FIGN, MPHOSPH6, STOML2, RP11-500M8.7, BCL2L12, PSMC3IP, OSR1,
TMPRSS11BNL, EFTUD2, PTMAP4, NHP2, VBP1, LSM10, AP3M1, PABPC1L2A, ENY2, TPM3, PSMC1, DCBLD1, ERCC8, METAP1, TRPM1, SPDYE11, RPAP1, MTCO1P15, RP11-651P23.4, TFAM, SLC67A1-AS, GUSBP5, SERBP1P5, IRAK1, KCNMA1,
NCEH1, CELA2B, CCNF, MDH2, PABPC1P11, EXOSC4, ORC3, ACTL6A, OAF, CLCN3P1, TIMM17A, CHAMP1, PSMD2, SNRNP27, SHCBP1, STRA13, TRIM21, PCDHGB8P, CHAC2, CKAP4, LYPLA1, VDAC1, NSF, IPPK, CCT3,
MKI67, SKA3, RP11-564D11.3, ANP32E, RAD54B, CDC26, ARRB2, SLC7A5, LRRIQ3, ALG3, PDCL, UBASH3B, RPSAP11, PSMD4, GTF3C6, RPL7AP34, FJX1, MRPL13, NYX, HIGD2A, MTG1, RPL36P18, TMEM60, ZIC2, CNIH1,
NLRP11, RPL7P32, GLO1, LDHA, PCNA, PUF60, HNRNPA1P26, TUBB, RPSAP9, AC006011.4, TSGA13, ENO1, KIF18B, RP11-125H8.1, RP11-356M20.1, CSE1L, CACYBP, CEP55, MRPS24, UQCC4, PSMA2, AC009133.22, VPS26A, HNF1B, RPL7AP26,
EIF3FP3, TUBA1C, HSP90AB1, STKLD1, ZNF671, C12orf75, FOXM1, AC005722.4, CCT6A, ZNF488, URGCP-MRPS24, GPX8, PSMA4, TBC1D25, MAPK1IP1L, KIF14, TIMM10, ALX4, SLC17A3, PFN1, GALNT14, RP11-381E24.1, UBE2SP2, COTL1, KPNB1,
TMEM79, RP11-424C20.2, SPDYE12, MTERF3, POP1, AP2M1, SPRN, ACTR2, H3C9P, GTF3C5, PHF7, WWTR1, NKX2-5, PHF19, RAC2, TSEN15, MGAT5B, PSMB5, GBX2, ECT2, CPNE2, NRIP3, TPX2, HAVCR1, SS18L2,
ZWINT, NME1-NME2, EIF3J, FRG1JP, USP14, POFUT3, NSL1, ASF1B, RP11-546B8.1, KIF11, MTHFD2, TNFAIP1, PLIN3, RTL9, PAX2, ADRA1D, DHRS4L1, NFS1, TPM2, TAS2R2, RGS20, STAMBP, MLLT11, RPS16P9, PCDHGA3,
SLC7A1, PRXL2B, BCO1, YWHAB, NCAPH, RP11-108O10.8, MCM4, RIPK2, NAA16, GAS2L1, RHBDL3, DTX2, ANLN, CFC1B, IGLV3-15, HMGB1P10, RPL26L1, TATDN1, THA1P, RP11-455B2.9, CFC1, RPL17P22, RP11-361M4.1, NLRP2B, WSB2,
C2orf78, BLOC1S5, GTF2H2B, ARSL, MPC2, BID, UCK2, SNX18P7, HOXC4, MCMBP, BNIP3, BRCC3, B4GALNT1, CCNB3, KRT81, TCF19, PSMD13, DCUN1D5, CHRAC1, RPS2P5, INIP, NCBP2, MRPL45, MRPS18B, PTMAP5
